Phenotype: Malignant mesothelioma
Organism: Homo sapiens
Source: Human Phenotype Ontology gene annotations
Malignant mesothelioma is a form of cancer that originates from the cells of the mesothelium, a thin tissue layer surrounding the body's internal organs. Malignant mesothelioma is almost exclusively caused by asbestos exposure, pleural mesothelioma being the most common form, affecting the lining of the lungs called the pleura. Other forms such as perioneal-, percardial- or testicular- mesothelioma are much rarer.
Identifier: HP:0100001
Parent terms: is a Neoplasm by anatomical site

Genes with this phenotype in their diseases (3):
- BAP1 (BRCA1 associated deubiquitinase 1): BAP1-related tumor predisposition syndrome (OMIM:614327, 1/8)
- BCL10 (BCL10 immune signaling adaptor): malignant mesothelioma (OMIM:156240)
- WT1 (WT1 transcription factor): malignant mesothelioma (OMIM:156240)
